fatty acid beta-oxidation multienzyme complex
Pseudomonas aeruginosa PAO1, Gene Ontology annotations

A multienzyme complex possessing three kinds of enzymes that catalyze the chain reactions in the fatty acid beta-oxidation cycle, enoyl-CoA hydratase (ECH), 3-hydroxyacyl-CoA dehydrogenase (HACD), and acetyl-CoA C-acyltransferase (KACT).

Identifier: GO:0036125
Parent terms: is a oxidoreductase complex; is a transferase complex
Aspect: cellular component
Evidence codes: IEA electronic annotation

Genes annotated directly (1):
- fadB: part of, IEA
